RP11-679I18.4
Homo sapiens, miEAA, NPInter mature

microRNAs (2):
- hsa-miR-129-5p
- hsa-miR-19b-1-5p
